Factor: HOXA4 (homeobox A4)
Species: Homo sapiens
Database: ChIP-Atlas target genes
Method: ChIP-seq peaks within 1 kb of the transcription start site, averaged over public experiments; at most 1,000 genes are listed

Genes ranked by mean peak score (1000):
RAD51AP1, FERRY3, CLPB, KLHL12, SETD1A, MGRN1, CBX4, BRPF1, SFSWAP, PSMC3, HARBI1, ATG13, MCM3, TIMM22, CMSS1, PDE12, ARL1, MCM6, SNRNP35, PPP1R37, CDCA7, PDE4A, RAPGEF3, PDSS2, FBXO8,
CEP44, ARMC8, DNM2, MCM5, HMGCS1, ARHGEF39, CCDC124, INO80, ARRDC4, MTRNR2L8, GARS1, EVI5L, RAB5B, HMGCR, NUCKS1, NHLRC2, DCLRE1A, OSGEPL1, SMARCE1, SIRT4, CCDC59, MRPS23, AGFG2, ATAD2, TPGS2,
TSLIG1, RBBP4, E2F3, SP2, SP1, NOLC1, SREBF2, H2AZ2, EXOSC8, MSMO1, POLR3G, MBLAC2, TPRA1, MCM2, ZNF423, H3-3B, CAMTA2, JUP, POC1B-GALNT4, DNMT1, RFX1, TCF19, CCHCR1, PKP2, EIF2AK3,
TIMM9, KIAA0586, RFC2, MVK, RAD51, MPV17L2, RBBP5, ISG20, CDC25A, FAN1, GINS3, PCLAF, PPM1D, SLBP, SMPDL3A, ZCCHC4, SQLE, BLM, TTC9B, ZNF367, ATF7-NPFF, ATF7, RGPD2, RGPD1, ANKHD1-EIF4EBP3,
ANKHD1, AK2, NEMP1, CCN1, E2F2, TMEM248, PRKDC, MCM4, LRP6, PON3, FDPS, RPA2, ABHD2, ZSWIM9, LIG1, MTRNR2L2, DCP1B, UNG, OSBP, TARS3, CDC6, ESYT1, TRIP4, LACTB, TIMELESS,
PWWP2A, CCT2, ANKRD63, TIPIN, FNTB, LTN1, PCNA, PPP2R5A, MARCHF7, CHEK1, RECQL, GOLT1B, STAT6, SLC25A42, DPP8, ATP5F1B, NDUFB3, HYCC2, PDXDC1, CIC, FRMD6, LRCH4, FBXO24, PDS5A, NFATC2IP,
HUS1, STIP1, TOM1L2, POLR3B, DRC3, H4C11, MLH1, EPM2AIP1, KLHDC10, ITFG2, CYP51A1, POLD1, CZIB, PGBD2, KGD4, RASGRP2, MDC1, WDR74, DNAJC9, RTTN, TFPT, PRPF31, CASP8AP2, TFAP4, LARP1,
CENPM, VPS33A, TMEM168, SLC7A6, ZSCAN25, OS9, NUFIP2, ILF3, CCDC174, HNRNPC, H4C15, H4C14, GMNN, HNRNPA0, KHSRP, G3BP1, RIF1, SFN, TK1, RBM48, PEX1, MCM7, AP4M1, RPIA, PAQR4,
KCTD7, AP3M2, KDM8, USP37, CNOT9, CYCS, ENSA, PEX39, SMDT1, MED11, LRRC8B, E2F1, RBL1, BAZ1B, ASNS, PNPLA8, WDR76, VAMP4, SYNGR4, TMEM179B, TBC1D4, MLF2, RFWD3, RFC4, MRPL42,
TMBIM6, TMED1, CDC23, DCXR, EZH2, CDC42EP4, FAM222A, PPRC1, GINS2, GALK1, MTHFD1, PRIM1, DYNC2I1, CEP85, GTPBP1, MRPL53, SPAG7, SNRPF, DCTN4, POLA1, TDRKH, RSPH3, HPS5, GTF2H1, THG1L,
TSFM, HMCES, CCNI, SARNP, PMF1-BGLAP, PMF1, ORMDL2, RAD54L, UBFD1, EARS2, AATF, DENND4A, DDX11, TNPO3, KDM5A, INTS7, DTL, CCDC77, AAAS, MGAT1, HDGFL2, BORCS7, TMEM167B, HERC1, PIM1,
UMAD1, LMTK2, TICRR, STARD10, PLD6, NBPF1, ADK, RAB11A, PLXNC1, EIF2AK1, ABCB8, SNAPC5, KATNB1, KAT6B, FGFR4, CYB561D1, LMAN2, BMAL1, IFT52, SSBP1, ESYT2, SLC25A6, RBSN, WDR6, SEC11A,
H4C12, PPFIA3, C19orf73, AP2A1, SRCAP, LOC730183, ASCC1, ANAPC16, TRIM56, TFCP2, ROBO3, RINT1, MRPL27, EME1, ZC3H10, GLIPR1L2, VPS41, LENG1, RBM28, CDON, KPNB1, ITGB3BP, H4C8, EFCAB7, MSH6,
ZNF687, NLK, EIF2D, TP53BP1, TCAF1, BATF3, UBE3B, TGOLN2, SLC25A25, POLG, NAIF1, GGNBP2, NDUFS7, POLDIP3, OGDH, CSTF2T, HNRNPL, SUPT7L, SLC4A1AP, RPL5, NRL, METTL1, EEF1AKMT3, DVL2, DCAF11,
TGFB1I1, GTPBP10, ZNF77, TBC1D10B, MYL11, DSTYK, MYBBP1A, KNL1, FAM133B, SMIM13, NME1-NME2, NME1, YEATS4, FBXO22, SEPTIN2, HDLBP, NDUFA5, KPTN, BMF, VPS37A, MTMR4, CNOT7, EXOC2, TRUB2, TMT1B,
COQ4, SIVA1, MTRFR, VPS13B, DKK1, CEP152, SLC39A13, PIK3R3, NUDT15, NOL12, MDM4, NUP155, SPATA24, GET4, GATAD2A, ATP5MF-PTCD1, ATP5MF, STK17A, DAZAP2, EXD1, CHP1, CCNB2, BUB1B, NAGK, SPOP,
FDFT1, DDX39A, FUS, ATG101, USP30, UBE3C, TULP3, RWDD1, NDUFB2, DUS3L, USP14, FGD4, EIF2B3, RALGAPA2, MAN2C1, ATAT1, TTI2, DYNC2I2, UST, PGAM1, MVD, HNRNPUL1, SACM1L, HBP1, SNRPG,
NUBP1, KNTC1, SYS1, RAB11B, P4HB, TRMO, TAF10, S100A13, HACE1, CHTOP, ATP5MC2, SUGCT, MPLKIP, LCMT2, MAPDA, PABPN1, DUT, CHMP7, CALCOCO1, CETN3, PSIP1, NCDN, KIAA0319L, GLCE, ZFYVE19,
SRSF1, DNAJC17, ASF1B, RABGEF1, LTA4H, FMNL3, AP1G1, PRRC2B, TP53I3, POLR2J3, LEO1, ACTL6A, MOSPD3, LIN52, HCFC2, GLT8D2, ALDH6A1, RACGAP1, LOC100287896, LIPT2, PCCB, LARP4, GCA, C2CD5, INKA2,
GGCT, DDX20, TMEM87A, TMEM209, GANC, TFR2, RBM8A, ZBTB3, TPM3, SWSAP1, CENPS-CORT, CENPS, KICS2, ADSS1, TYK2, PMVK, FIS1, SYCE2, MRPL17, INAFM1, HSD17B4, MSH2, DNAJB12, CCNDBP1, ATP5MC1,
MRPS28, FAM168A, KMT5C, CACNB3, IMP3, ATG5, PGAP2, ORC4, MBD5, LAMTOR4, KRABD2, AP3S2, PDE4DIP, LSR, DNAAF3, TOP2A, STXBP3, PDIA4, VAMP1, TMEM39B, GTF2IRD2B, LARS1, H4C9, NDUFS3, KBTBD4,
POFUT4, SMIM10L1, PRH1-TAS2R14, CHST12, SRSF7, AGBL3, RCCD1, OIP5, NUSAP1, MAP3K3, WARS2, PODNL1, MRPL44, MOB3A, IZUMO4, DCAF15, CFAP20, PAIP2, COX19, ZSCAN22, USP48, HECTD1, ARID4A, ZNF212, TOMM40,
SNX15, GNL2, CANX, TMBIM4, IQCH, GUK1, CLSPN, C1orf53, ANAPC5, AHCYL2, AAGAB, STEAP2, STAT2, IFT27, UBE2B, CDKL3, TMPRSS4, STMP1, HYCC1, H4C4, GPN2, GBA1, PRKCI, PISD, CSNK1G1,
FNIP1, TMEM59, TTBK2, SRI, HSD17B7, ORC2, GLRX5, FER, USO1, SCAMP2, PAXBP1, HSPBP1, TMEM38A, TCAIM, SMIM7, CDCA7L, SF3A1, POLG2, LYPD5, FZD1, CEP135, CCDC157, THOC6, HCFC1R1, MRPL45,
MPV17, MPND, TUBA1B, TARBP2, PSMD9, NFYC, KIAA1958, HPD, DUSP12, HSDL2-AS1, ZFYVE21, XRCC3, ZCWPW2, VCP, DPY19L4, AZI2, SLC17A5, FDXACB1, C2orf42, CFAP68, TRDMT1, NUDCD3, H2BC8, H2AC8, FBXL18,
CENPH, CASC3, USP32, INTS2, AASDH, TECR, RPS26, PRKAB1, NUF2, MTRNR2L9, LLGL2, DNAJB1, ASH2L, RNF14, PMS2, GABPB2, AIMP2, MYG1, MRPL48, PHAF1, SURF6, SF3B5, PRMT2, HEXIM1, TRAFD1,
DIABLO, GTF2A1, SUMO1, SPATS2, RFC1, PYROXD2, MAP2K1, LSM5, TTLL4, POLR2J2, HACL1, GOLGA5, BTD, ZCWPW1, SLC36A4, MEPCE, CDK5RAP3, CDK4, ZNF2, NOP16, HIGD2A, FRMD3, ALG6, TCERG1, STT3A,
SETD5, OTULIN, MYO9B, IL17RB, HSP90B1, HAUS8, FSD1L, EID1, DHRS4, CHDH, STARD3NL, LEMD3, UGGT1, TSN, MRPS15, IDI1, COQ10A, CAMTA1, SLC3A2, RSL24D1, MTHFD2, DOHH, ZNF740, TMEM170A, FASTKD4,
SNRPB2, RMI2, CYP20A1, CSAD, ALDOA, LUC7L2, FANCI, SOD2, MLKL, EIF3CL, EIF3C, ACAT2, ZNF408, PROSER3, HSPB6, EIF4A3, DCAF7, BCAS3, ARHGAP1, NMT1, FIG4, DCAKD, AK9, TMEM242, TAF6,
MTBP, MRPL13, CNPY4, TXNDC15, PIP4P1, COX16, ARHGAP28, TECPR1, MTG1, MRPS33, FANCD2, C15orf61, DOLPP1, CCDC28A, THAP10, PSMD3, MAPK1IP1L, LRRC49, BNIP2, MAP3K5, FAM76B, ERAP1, CEP57, SCYL3, RPAP2,
PIKFYVE, GLMN, DTWD2, DBR1, SKIC8, RCBTB2, ERBIN, CLYBL, THNSL1, ST3GAL3, RTN4, POP5, DCP1A, ARMH3, TMEM106B, SAE1, RASL11A, ICE2, MCM10, DNAJC22, BIRC2, EIF3E, ACY1, RFC5, LZTS2,
JAK2, CDC73, ADGRE5, ZBTB4, POLR2A, NIPA2, METTL2B, CACYBP, RHOF, PPWD1, MCRS1, KCTD9, FADS2, DERA, CENPK, CDCA2, RPL37A, RBM6, NANP, BBS2, HAT1, COX14, CCDC97, UFD1, MTHFS,
GRPEL2, CDC45, POLD2, PHF1, MBD4, IFT122, CNOT2, ACYP2, ZNF335, PPP2R3B, ITSN1, GOT1, CRYZL1, ABCF1, TMEM131, POLR2M, FUT1, FAAP24, DMAC2, CEP89, WDR55, TPD52L2, SLC35B4, MED23, GNB2,
ALKBH5, ZFYVE28, TOLLIP, TMEM138, SF3A3, RFX3, RAB11FIP3, MPI, GARIN5A, EMC10, CYB561A3, CRYBG1, CFAP99, XPNPEP3, ST13, PSMG4, CPEB4, C10orf88, ARHGEF5, SMC3, MLST8, KTI12, HDAC4, FSIP1, FIGNL1,
EFHD1, SLC35A5, SCAMP3, MRPL10, LRRC46, GON4L, DNAAF2, DLD, ATG3, TSC1, TMC4, SRP54, GFI1B, BPHL, PRPSAP1, MSL2, WASHC4, TIPARP, MZF1, B4GALT3, ATG4C, SLC38A1, RBX1, PNP, DNAJC28,
COX8A, AP3S1, ZBTB45, TTC32, MRPL34, ERAL1, CREBL2, TUBA1C, TPR, SPSB3, RNF5, PSMD8, ODR4, KIFC1, C19orf25, AGPAT1, TMEM60, PRKACA, PHTF2, KMT2E, DLAT, C1orf115, C12orf43, ARHGEF35, ZNF384,
TSEN34, SLC33A1, RPL22, MIGA2, MBOAT7, BRMS1L, ADAM15, ZSWIM4, TMED9, RPL24, CLN3, ZNG1E, ZNG1C, XRCC6, SLC37A4, SEH1L, KDM3A, H4C3, FANCA, DESI1, DDX41, VEZT, TTC33, IFT56, MEST,
ILF2, GUCA2A, FGD6, DIAPH1, BLOC1S2, SECISBP2, RPS19, RPP21, RAB4B, PIGO, MATCAP1, CUL5, WASF2, THAP5, RPS6KA5, RPL6, PTPN11, NUDC, H4C1, H3C1, DNAJB9, DGLUCY, PRC1, PCNX3, MAP3K11,
MAP2K7, TRAF6, TMEM160, TAF3, RAG1, MRPS35, IPO11, DYRK4, CNTRL, C5, BCLAF1, TM9SF4, TBCD, SPRING1, SNRPE, RNFT2, RNF135, PMS1, ORMDL1, NBN, HDAC5, ADPRS, VTA1, TELO2, SP4,
SNX5, NMBR, MGME1, C10orf143, MKRN1, GLCCI1, CDC25C, THOC3, RPAP3, NDUFAF1, COPS7A, BSDC1, SIRT5, RNF111, PRKCSH, FAM53C, CHCHD6, ODAD3, YJU2, PWP1, PPIL3, NIF3L1, AGK, SUZ12, SAC3D1
